# 'de novo' NAD+ biosynthetic process from L-tryptophan

Organism: Homo sapiens
Source: Gene Ontology annotations
Aspect: biological process
Evidence codes: IBA biological aspect of ancestor; IEA electronic annotation; IMP mutant phenotype; TAS traceable author statement

The chemical reactions and pathways resulting in the formation of nicotinamide adenine dinucleotide (NAD+), beginning with the catabolism of L-tryptophan into the precursor quinolinate. NAD+ is a coenzyme that interconverts with its reduced form, NADH, in many redox and catabolic reactions.

Genes annotated directly (5):
- IDO1 (indoleamine 2,3-dioxygenase 1): involved in, IBA
- QPRT (quinolinate phosphoribosyltransferase): involved in, TAS; IEA
- HAAO (3-hydroxyanthranilate 3,4-dioxygenase): involved in, IBA; IEA
- NADSYN1 (NAD synthetase 1): involved in, IMP PMID:31883644; IBA; IEA
- IDO2 (indoleamine 2,3-dioxygenase 2): involved in, IBA

Genes annotated directly: involved in, IEA (4):
- NMNAT2 (nicotinamide nucleotide adenylyltransferase 2)
- AFMID (arylformamidase)
- KMO (kynurenine 3-monooxygenase)
- KYNU (kynureninase)

Identifier: GO:0034354
Synonyms: 'de novo' NAD biosynthetic process from L-tryptophan
Parent terms: is a aromatic amino acid metabolic process; is a NAD+ biosynthetic process; is a indole-containing compound metabolic process; is a proteinogenic amino acid metabolic process
